Phenotype: Anterior beaking of thoracic vertebrae
Species: Homo sapiens
Database: Human Phenotype Ontology gene annotations
Description: Anterior tongue-like protrusions of thoracic vertebral bodies.
Identifier: HP:0004630
Parent terms: is a Beaking of vertebral bodies

Genes with this phenotype in their diseases (2):
- FUCA1 (alpha-L-fucosidase 1): fucosidosis (OMIM:230000)
- SLC13A1 (solute carrier family 13 member 1): hyposulfatemia with skeletal dysplasia (OMIM:621654, 1/1)
